Organism: Caenorhabditis elegans
Source: WormEnrichr library GO Molecular Function AutoRIF Predicted zscore
Set type: genes predicted for the term from their co-expression with genes already linked to it

Genes (200):
aex-3 afd-1 alr-1 apl-1 arrd-25 arrd-6 asd-2 B0198.3 B0250.12 bam-2 bug-1 C02B10.3 C05E11.3 C11E4.6 C14A11.2 C16H3.3 C17H11.6 C29H12.6 C33D9.5 C35E7.4 cbp-1 ceh-20 ceh-6 cey-1 ckk-1
cmk-1 cnt-2 cog-1 cpna-5 cst-1 ctbp-1 ctn-1 daf-19 daf-3 daf-5 ddr-2 dep-1 dgn-1 din-1 dip-2 dlg-1 dmd-6 dpy-21 dsh-1 dyc-1 efn-2 egl-19 egl-27 egl-30 egl-44
epc-1 ephx-1 exc-7 F07C6.4 F10E7.9 F11D5.1 F20C5.6 F26F12.3 F28E10.1 F33G12.6 F43B10.1 F47G4.4 F52G3.1 F53C3.6 F54E4.3 F57A8.1 F57G12.1 F58D5.5 F59G1.4 flcn-1 fmil-1 frm-3 frm-7 ftt-2 gfrl-1
gogo-1 gpb-1 H01G02.3 hda-4 hif-1 hlb-1 hlh-30 hpk-1 inso-1 inx-1 jac-1 jip-1 jmjd-3.1 jnk-1 jph-1 K02A6.3 K09F5.6 K10C3.4 kal-1 kel-1 kpc-1 ldb-1 let-526 let-60 lin-11
lin-17 lin-59 lin-66 lit-1 lrch-1 lron-11 M163.1 madd-2 magu-2 mdt-15 mec-8 mig-10 mig-38 miz-1 mnk-1 myrf-2 ncam-1 nhr-1 nhr-46 nlr-1 nrx-1 nsy-1 olrn-1 pac-1 par-1
pat-9 pes-4 pha-4 pitp-1 plx-2 pmk-2 pmk-3 pptr-1 pqn-41 pqn-53 pros-1 ptp-1 ptp-3 R04E5.8 R06C1.6 rcan-1 rga-6 rgs-6 rho-1 rig-1 rsbp-1 sad-1 saeg-2 scd-1 sdn-1
sea-2 sek-1 shn-1 sipa-1 sma-9 smp-1 somi-1 spc-1 spv-1 sup-12 sup-37 syd-1 syd-2 syd-9 T13H5.1 T14B1.1 T28D6.4 tbx-2 tlp-1 tmem-184 toca-1 toe-4 tpa-1 ttx-1 twk-13
unc-1 unc-103 unc-115 unc-14 unc-2 unc-43 unc-44 unc-49 unc-5 unc-53 unc-70 unc-73 unc-83 vab-3 W03G11.4 W06H8.6 Y43F8C.3 Y54G2A.26 Y64G10A.7 Y97E10AR.1 zag-1 zfh-2 zfp-1 ZK265.7 ZK287.1

Gene list: regulatory region DNA binding (GO:0000975)
